Organism: Gallus gallus
Source: Gene Ontology annotations
Aspect: molecular function
Evidence codes: IBA biological aspect of ancestor; IEA electronic annotation

Genes annotated directly (2):
- INPP5J (inositol polyphosphate-5-phosphatase J): enables, IBA; IEA
- INPP5K (inositol polyphosphate-5-phosphatase K): enables, IBA; IEA

Genes annotated directly: enables, IEA (7):
- INPP5D (inositol polyphosphate-5-phosphatase D)
- INPPL1A (inositol polyphosphate phosphatase like 1A)
- INPPL1B (inositol polyphosphate phosphatase like 1B)
- OCRL (OCRL, inositol polyphosphate-5-phosphatase)
- PTPRQ (protein tyrosine phosphatase, receptor type Q)
- SYNJ1 (synaptojanin 1)
- SYNJ2 (synaptojanin 2)

GO term: phosphatidylinositol-3,4,5-trisphosphate 5-phosphatase activity
1,2-diacyl-sn-glycero-3-phospho-(1D-myo-inositol-3,4,5-trisphosphate) + H2O = 1,2-diacyl-sn-glycero-3-phospho-(1D-myo-inositol-3,4-bisphosphate) + phosphate.
Identifier: GO:0034485
Parent terms: is a phosphatidylinositol trisphosphate phosphatase activity; is a phosphatidylinositol phosphate 5-phosphatase activity
